# meiosis variant WBPhenotype:0000775

Organism: Caenorhabditis elegans
Source: WormEnrichr library Phenotypes WormBase 2018
Set type: genes associated with a phenotype

Genes (99):
- mrg-1 (Mortality factor related protein 1)
- nspa-11 (pseudo)
- tim-1 (Protein timeless homolog)
- C30G12.6 (uncharacterized protein)
- cdc-48.2 (Transitional endoplasmic reticulum ATPase homolog 2)
- hrpk-1 (Heterogeneous nuclear ribonucleoprotein K homolog)
- prp-38 (Pre-mRNA-splicing factor 38)
- lex-1 (Tat-binding homolog 7)
- F35A5.8 (BAR domain-containing protein;SH3 domain-containing GRB2-like protein B1)
- rad-51 (DNA repair protein RAD51 homolog)
- Y71G12B.27 (Cyclin-dependent kinases regulatory subunit)
- syp-1 (uncharacterized protein)
- bud-13 (BUD13 homolog)
- fbxa-108 (F-box domain-containing protein)
- F25G6.9 (Signal recognition particle 14 kDa protein)
- rad-50 (DNA repair protein rad-50;Zinc-hook domain-containing protein)
- klp-10 (pseudo)
- klp-16 (Kinesin motor domain-containing protein)
- noca-1 (Non-centrosomal microtubule array protein 1)
- rme-1 (Dynamin-type G domain-containing protein)
- dhc-1 (Dynein heavy chain, cytoplasmic)
- smc-5 (Structural maintenance of chromosomes protein 5)
- stau-1 (DRBM domain-containing protein)
- emb-27 (Cell division cycle protein 16 homolog)
- syp-3 (Synaptonemal complex protein 3)
- cks-1 (Cyclin-dependent kinases regulatory subunit)
- fzr-1 (Fizzy-related protein homolog)
- gsp-2 (Serine/threonine-protein phosphatase PP1-beta)
- dcr-1 (Death-promoting deoxyribonuclease)
- C08B11.9 (uncharacterized protein)
- dao-5 (Nucleolar protein dao-5)
- emb-30 (Abnormal embryogenesis protein 30)
- Y53C12B.1 (U3 small nucleolar RNA-associated protein 13 C-terminal domain-containing protein)
- gcna-1 (Germ cell nuclear acidic-1 protein)
- ogr-2 (SPK domain-containing protein)
- arx-2 (Actin-related protein 2)
- unc-71 (Disintegrin and metalloproteinase domain-containing protein unc-71)
- chk-2 (Serine/threonine-protein kinase chk-2)
- hil-5 (Histone H1.5)
- coh-3 (Rad21/Rec8-like protein C-terminal eukaryotic domain-containing protein)
- cdk-1 (Cyclin-dependent kinase 1)
- syp-2 (Biogenesis of lysosome-related organelles complex 1 subunit 1)
- bir-1 (Chromosomal passenger complex protein bir-1)
- kel-8 (BACK domain-containing protein;BTB domain-containing protein;Kelch-like protein 8)
- wbp-11 (WW domain-binding protein wbp-11)
- xnd-1 (X chromosome NonDisjunction factor)
- cdc-48.1 (Transitional endoplasmic reticulum ATPase homolog 1)
- sec-3 (Exocyst complex component 1)
- rpa-2 (Replication protein A C-terminal domain-containing protein)
- parg-1 (Poly(ADP-ribose) glycohydrolase 1;poly(ADP-ribose) glycohydrolase)
- npr-30 (G-protein coupled receptors family 1 profile domain-containing protein)
- mlc-4 (Myosin regulatory light chain)
- mbk-2 (Dual specificity tyrosine-phosphorylation-regulated kinase mbk-2)
- hmg-1.2 (High mobility group protein 1.2)
- hpo-9 (BTB/POZ domain-containing protein 9)
- klp-7 (Kinesin-like protein)
- arp-6 (Actin-like protein C08B11.6)
- top-3A (DNA topoisomerase 3)
- snx-1 (PX domain-containing protein)
- chkr-2 (non-specific serine/threonine protein kinase)
- plk-1 (Serine/threonine-protein kinase plk-1)
- air-2 (Aurora/IPL1-related protein kinase 2)
- ess-2 (Splicing factor ESS-2)
- C17G10.1 (uS12 prolyl 3-hydroxylase)
- cor-1 (Coronin-like protein cor-1)
- fbxa-6 (F-box domain-containing protein)
- mob-4 (MOB-like protein phocein)
- gck-1 (Germinal center kinase 1;non-specific serine/threonine protein kinase)
- hus-1 (Checkpoint protein)
- atl-1 (Serine/threonine-protein kinase ATR;non-specific serine/threonine protein kinase)
- him-17 (High Incidence of Males (increased X chromosome loss))
- thoc-2 (THO complex subunit 2)
- unc-44 (AO66 ankyrin;Ankyrin-2;Trans-sialidase;UNC-44;ZU5 domain-containing protein)
- rad-54.L (DNA repair and recombination protein RAD54-like)
- pes-7 (Calponin-homology (CH) domain-containing protein)
- let-70 (Ubiquitin-conjugating enzyme E2 2)
- cdk-4 (Cyclin-dependent kinase 4 homolog)
- rsa-1 (Serine/threonine-protein phosphatase 2A regulatory subunit rsa-1)
- rec-8 (Meiotic recombination protein rec-8)
- atx-2 (Ataxin-2 homolog;Sm domain-containing protein)
- Y43E12A.3 (BTB domain-containing protein)
- scc-2 (Nipped-B-like protein scc-2)
- ima-3 (Importin subunit alpha-3)
- set-2 (Histone-lysine N-methyltransferase set-2)
- skr-2 (Skp1-related protein)
- srgp-1 (Rho-GAP domain-containing protein)
- cir-1 (CBF1-interacting co-repressor CIR N-terminal domain-containing protein)
- ifa-1 (Intermediate filament protein A;Intermediate filament protein ifa-1)
- H31G24.3 (BTB domain-containing protein)
- elac-2 (Zinc phosphodiesterase ELAC protein 2 homolog;ribonuclease Z)
- klp-18 (Kinesin motor domain-containing protein)
- F13D12.5 (uncharacterized protein)
- fln-1 (Calponin-homology (CH) domain-containing protein;FiLamiN (actin binding protein) homolog)
- ego-1 (RNA-directed RNA polymerase)
- ooc-5 (Torsin-like protein)
- pch-2 (Putative pachytene checkpoint protein 2)
- hcp-2 (HoloCentric chromosome binding Protein)
- spig-18 (DUF4440 domain-containing protein)
- sgo-1 (Shugoshin)
